Organism: Gallus gallus
Source: Gene Ontology annotations
Aspect: biological process
Evidence codes: IEA electronic annotation

Genes annotated directly (1):
- POT1 (protection of telomeres 1): involved in, IEA

GO term: positive regulation of DNA strand elongation
Any process that increases the rate, frequency or extent of DNA strand elongation. DNA strand elongation is the DNA metabolic process in which an existing DNA strand is extended by activities including the addition of nucleotides to the 3' end of the strand.
Identifier: GO:0060383
Parent terms: is a positive regulation of DNA metabolic process; is a regulation of DNA strand elongation
Regulates: positively regulates DNA strand elongation
